# adenylyl-sulfate reductase (glutathione) activity

Organism: Arabidopsis thaliana
Source: Gene Ontology annotations
Aspect: molecular function
Evidence codes: IEA electronic annotation

Catalysis of the reaction: AMP + glutathione disulfide + H+ + sulfite = 5'-adenylyl sulfate + 2 glutathione.

Genes annotated directly (3):
- APR1 (APS reductase 1): enables, IEA
- APR2 (5'adenylylphosphosulfate reductase 2): enables, IEA
- APR3 (APS reductase 3): enables, IEA

Identifier: GO:0033741
Parent terms: is a oxidoreductase activity, acting on a sulfur group of donors, disulfide as acceptor
